GO term: plasma membrane organization
Species: Xenopus laevis
Database: Gene Ontology annotations
Description: A process that is carried out at the cellular level which results in the assembly, arrangement of constituent parts, or disassembly of the plasma membrane.
Identifier: GO:0007009
Synonyms: plasma membrane organisation
Parent terms: is a membrane organization; part of endomembrane system organization
Child terms with annotated genes: plasma membrane repair (2); plasma membrane phospholipid scrambling (4); plasma membrane raft organization (11); regulation of plasma membrane sterol distribution (2); plasma membrane tubulation (3)
Aspect: biological process
Evidence codes: IEA electronic annotation

Genes annotated directly: acts upstream of or within, IEA (10):
baiap2.L, baiap2l1.L, baiap2l1.S, baiap2l2.S, mtss1.2.L, mtss1.2.S, mtss1.L, mtss1.S, mtss2.L, mtss2.S

Further genes annotated to more specific terms (21):
- arv1.L (ARV1 homolog, fatty acid homeostasis modulator L homeolog)
- arv1.S (ARV1 homolog, fatty acid homeostasis modulator S homeolog)
- cav1.L (caveolin 1 L homeolog)
- cav1.S (caveolin 1 S homeolog)
- cav2.L (caveolin 2 L homeolog)
- cav2.S (caveolin 2 S homeolog)
- cav3.2.L (caveolin 3, gene 2 L homeolog)
- cav3.2.S (caveolin 3, gene 2 S homeolog)
- cav3.L (caveolin 3, gene 1 L homeolog)
- pacsin1.S (protein kinase C and casein kinase substrate in neurons 1 S homeolog)
- pacsin2.S (protein kinase C and casein kinase substrate in neurons 2 S homeolog)
- plscr1.L (phospholipid scramblase 1 L homeolog)
- plscr2.S (phospholipid scramblase 2 S homeolog)
- plscr3.L (phospholipid scramblase 3 L homeolog)
- plscr4.L (phospholipid scramblase 4 L homeolog)
- snx33.S (sorting nexin 33 S homeolog)
- syt7.L (synaptotagmin 7 L homeolog)
- trim72.L (tripartite motif containing 72, E3 ubiquitin protein ligase L homeolog)
- XB5922676.S (provisional ortholog of caveolin 3 S homeolog)
- XB5932841.L (provisional ortholog of caveolin 2 L homeolog)
- XB5932841.S (provisional ortholog of caveolin 2 S homeolog)
